KCNA2 (Homo sapiens): relations recorded in MSigDB transcription factor motif sets

KCNA2 has its expression controlled by BACH1; BACH2; E4F1; ETS2; FOXM1; JUN; MAFG; MYOG; NFE2; NFE2L2; PAX2; PDX1; REPIN1; RFX1; UBP1.